Organism: Bos taurus
Source: Gene Ontology annotations
Aspect: biological process
Evidence codes: IEA electronic annotation

Genes annotated directly (1):
- LOC512869 (ring finger protein 213-like): involved in, IEA

GO term: lipid ubiquitination
The process in which one or more ubiquitin groups are added to a lipid.
Identifier: GO:0120323
Parent terms: is a lipid modification by small protein conjugation
